GOBP_IMPORT_INTO_NUCLEUS
Homo sapiens, MSigDB 2026.2.Hs, GO biological process

import into nucleus

Exact source: GO:0051170

Members (147):
ADAR, AKIRIN2, AKT1, APOD, APPL1, APPL2, ASF1A, ASF1B, ATF2, BAG3, BCL3, BMP4, CABP1, CBLB, CD36, CDAN1, CDH1, CDK1, CDKN1A, CFL1, CHP1, CHP2, DMAP1, E2F3, ECT2,
EFCAB7, EIF4ENIF1, ELAVL1, EP300, FAM170A, FAM53A, FAM53B, FAM53C, FERMT1, FLNA, GCKR, GPN1, GPN3, HCLS1, HDAC3, HEATR3, HIKESHI, HNRNPA1, HSP90AA1, HYAL2, IL33, IPO11, IPO13, IPO4, IPO5,
IPO7, IPO8, IPO9, JAK2, JUP, KPNA1, KPNA2, KPNA3, KPNA4, KPNA5, KPNA6, KPNA7, KPNB1, LEP, MAVS, MDFIC, MMP12, NFKBIA, NOTCH1, NPAP1, NPM1, NUP107, NUP133, NUP153, NUP155,
NUP160, NUP188, NUP214, NUP35, NUP50, NUP54, NUP58, NUP62, NUP85, NUP88, NUP93, NUP98, NUTF2, PHB2, PIK3R1, PIK3R2, POM121, POM121B, POM121C, POM121L2, PPP1R10, PRICKLE1, PRKCD, PRKD1, PTTG1IP,
RAB23, RAN, RANBP17, RANBP2, RANBP6, RBM22, RGPD1, RGPD2, RGPD3, RGPD4, RGPD5, RGPD6, RGPD8, RPAIN, RPL23, SEC13, SIRT6, SMAD3, SNUPN, SPRN, SQSTM1, STAT3, STK3, STK4, SUFU,
SUMO1, SYK, TARDBP, TERT, TGFB1, TMCO6, TNPO1, TNPO2, TNPO3, TPR, TRAF3IP2, TRIM28, TSC2, UBE2I, UBR5, UFM1, XBP1, YWHAB, YWHAE, ZC3H12A, ZIC1, ZPR1
